# cutis laxa

Organism: Xenopus laevis
Source: Alliance of Genome Resources disease annotations
Evidence codes: IEA electronic annotation

A skin disease characterized by loose, hanging, wrinkled skin lacking in elasticity.

Associated genes (6):
- fbln5.L (fibulin 5 L homeolog): implicated via orthology, IEA based on FBLN5 (Hsa)
- efemp1.S (EGF containing fibulin extracellular matrix protein 1 S homeolog): implicated via orthology, IEA based on EFEMP1 (Hsa)
- ltbp1.S (latent transforming growth factor beta binding protein 1 S homeolog): implicated via orthology, IEA based on LTBP1 (Hsa)
- ltbp1.L (latent transforming growth factor beta binding protein 1 L homeolog): implicated via orthology, IEA based on LTBP1 (Hsa)
- efemp1.L (EGF containing fibulin extracellular matrix protein 1 L homeolog): implicated via orthology, IEA based on EFEMP1 (Hsa)
- fbln5.S (fibulin 5 S homeolog): implicated via orthology, IEA based on FBLN5 (Hsa)

Further genes annotated to more specific terms (13):
atp6v1e1.S, tubb.S, pycr1.L, ltbp4.L, atp6v1e1.L, efemp2.L, mapre2.S, atp6v1a.S, tubb.L, mapre2.L, aldh18a1.L, atp6v0a2.L, atp6v1a.L

Identifier: DOID:3144
Synonyms: dermatolysis; dermatomegaly; loose skin
Parent terms: is a connective tissue disease; is a Genetic Skin Diseases
Child terms with annotated genes: autosomal dominant cutis laxa (3); wrinkly skin syndrome (1); multiple benign circumferential skin creases on limbs (4); Autosomal Recessive Cutis Laxa (11)
